response to pyrethroid
Homo sapiens, Harmonizome dataset GO Biological Process Annotations 2015

Any process that results in a change in state or activity of a cell or an organism (in terms of movement, secretion, enzyme production, gene expression, etc.) as a result of a pyrethroid stimulus. Pyrethroids are a group of growth regulators, analogous to insect juvenile hormones, that interfere with the development of insect larvae and are used in the control of insects that are harmful in the adult stage. (Gene Ontology, GO_0046684)

Link: http://amigo.geneontology.org/amigo/term/GO:0046684
Set type: biological process

Genes (4):
DDC SCN1B SCN2B TH
